wybutosine biosynthetic process
Saccharomyces cerevisiae S288C, Gene Ontology annotations

The chemical reactions and pathways resulting in the formation of wybutosine, 3H-imidazo[1,2-alpha]purine-7-butanoic acid, 4,9-dihydro- alpha-[(methoxycarbonyl)amino]- 4,6-dimethyl-9-oxo- 3-beta-D-ribofuranosyl methyl ester, a modified nucleoside found in some tRNA molecules.

Identifier: GO:0031591
Synonyms: yW biosynthesis; yW biosynthetic process
Parent terms: is a tRNA modification; is a glycosyl compound biosynthetic process
Aspect: biological process
Evidence codes: IBA biological aspect of ancestor; IDA direct assay; IEA electronic annotation; IMP mutant phenotype

Genes annotated directly (4):
- PPM2 (tRNA methyltransferase PPM2): involved in, IMP PMID:16642040; IMP PMID:17150819; IBA
- TRM12 (tRNA(Phe) (4-demethylwyosine(37)-C(7)) aminocarboxypropyltransferase): involved in, IMP PMID:16642040; IMP PMID:17150819; IEA; IBA
- TYW1 (putative tRNA 4-demethylwyosine synthase): involved in, IMP PMID:16162496; IMP PMID:16642040; IMP PMID:17150819; IDA PMID:34184886; 1 more
- TYW3 (tRNA methyltransferase TYW3): involved in, IMP PMID:16642040; IMP PMID:17150819; IBA
